Organism: Homo sapiens
Source: Rat Genome Database disease ontology annotations
Evidence codes: IAGP association of genotype and phenotype

Genes annotated directly (1):
- SMG8 (SMG8 nonsense mediated mRNA decay factor): IAGP from ClinVar; IAGP from OMIM; IAGP from ClinVar PMID:25741868

Disease: ALZAHRANI-KUWAHARA SYNDROME
This disease is an autosomal recessive, neurodevelopmental syndrome characterized by global developmental delay with severely impaired intellectual function and poor or absent speech. Patients have poor overall growth and dysmorphic facial features.
Identifier: DOID:9005217
Synonyms: ALKUS; NEURODEVELOPMENTAL DISORDER WITH DYSMORPHIC FACIES AND CATARACTS; SMG8-RELATED DISORDER
Parent terms: is a Neurodevelopmental Disorders
